Organism: Homo sapiens
Source: miEAA, MNDR precursor

microRNAs (12):
hsa-mir-371a, hsa-mir-124-3, hsa-mir-203a, hsa-mir-664a, hsa-mir-1972-1, hsa-mir-1184-1, hsa-mir-663a, hsa-mir-486-1, hsa-mir-124-2, hsa-mir-451a, hsa-mir-509-1, hsa-mir-151a

microRNA set: Antiphospholipid Syndrome
